regulation of DNA damage response, signal transduction by p53 class mediator
Gallus gallus, Gene Ontology annotations

Any process that modulates the frequency, rate or extent of the cascade of processes induced by the cell cycle regulator phosphoprotein p53, or an equivalent protein, in response to the detection of DNA damage.

Identifier: GO:0043516
Synonyms: regulation of p53 induced by DNA damage response
Parent terms: is a regulation of cellular response to stress; is a regulation of signal transduction by p53 class mediator
Regulates: regulates DNA damage response, signal transduction by p53 class mediator
Child terms with annotated genes: positive regulation of DNA damage response, signal transduction by p53 class mediator (9); negative regulation of DNA damage response, signal transduction by p53 class mediator (8)
Aspect: biological process
Evidence codes: IEA electronic annotation; ISS sequence or structural similarity

Genes annotated directly (3):
- A0A8V0XY91: involved in, IEA
- COPS3 (COP9 signalosome subunit 3): involved in, IEA
- SMYD2 (SET and MYND domain containing 2): involved in, IEA; ISS

Further genes annotated to more specific terms (17):
- TWIST1 (twist family bHLH transcription factor 1)
- DDX5 (DEAD-box helicase 5)
- CD74 (CD74 molecule)
- ATR (ATR serine/threonine kinase)
- ATM (ATM serine/threonine kinase)
- ING4 (inhibitor of growth family member 4)
- PSMD10 (proteasome 26S subunit, non-ATPase 10)
- ANKRD1 (ankyrin repeat domain 1)
- MIF (macrophage migration inhibitory factor)
- ZNF385A (zinc finger protein 385A)
- KDM1A (lysine demethylase 1A)
- EEF1E1 (eukaryotic translation elongation factor 1 epsilon 1)
- SIRT1 (sirtuin 1)
- PLA2R1 (phospholipase A2 receptor 1)
- MDM2 (MDM2 proto-oncogene)
- SPRED1 (sprouty related EVH1 domain containing 1)
- DYRK3 (dual specificity tyrosine phosphorylation regulated kinase 3)
